Organism: Homo sapiens
Source: Harmonizome dataset Biocarta Pathways
Set type: pathway
Association: protein-pathway associations from curated pathways
Measurement: association by literature curation

Genes (13):
- FGA (fibrinogen alpha chain)
- PROS1 (protein S)
- F2R (coagulation factor II thrombin receptor)
- PROC (protein C, inactivator of coagulation factors Va and VIIIa)
- F2 (coagulation factor II, thrombin)
- FGG (fibrinogen gamma chain)
- F10 (coagulation factor X)
- F5 (coagulation factor V)
- F7 (coagulation factor VII)
- TFPI (tissue factor pathway inhibitor)
- F3 (coagulation factor III, tissue factor)
- ZFHX3 (zinc finger homeobox 3)
- FGB (fibrinogen beta chain)

Gene set: extrinsic prothrombin activation pathway
Link: http://cgap.nci.nih.gov/Pathways/BioCarta/h_extrinsicPathway
